Organism: Canis lupus familiaris
Source: Gene Ontology annotations
Aspect: biological process
Evidence codes: IBA biological aspect of ancestor; IEA electronic annotation

Genes annotated directly (4):
- CD2BP2 (CD2 cytoplasmic tail binding protein 2): involved in, IBA
- PRPF6 (pre-mRNA processing factor 6): involved in, IBA; IEA
- TSSC4 (tumor suppressing subtransferable candidate 4): involved in, IBA; IEA
- USP4 (ubiquitin specific peptidase 4): involved in, IBA; IEA

Genes annotated directly: involved in, IEA (80):
AAR2, Canis lupus familiaris (dog) U4 spliceosomal RNA (ENSCAFG00030010470.1, ENSCAFG00040020387.1, ENSCAFG00845015596.1), Canis lupus familiaris (dog) U4 spliceosomal RNA (ENSCAFG00030010736.1, ENSCAFG00845020531.1), Canis lupus familiaris (dog) U4 spliceosomal RNA (ENSCAFG00030015098.1, ENSCAFG00030015110.1, ENSCAFG00040009057.1, ENSCAFG00845006766.1), Canis lupus familiaris (dog) U4 spliceosomal RNA (ENSCAFG00030015545.1, ENSCAFG00845021102.1), Canis lupus familiaris (dog) U4 spliceosomal RNA (ENSCAFG00030017028.1, ENSCAFG00845001016.1), Canis lupus familiaris (dog) U4 spliceosomal RNA (ENSCAFG00030023841.1, ENSCAFG00845020220.1), Canis lupus familiaris (dog) U4 spliceosomal RNA (ENSCAFG00030024910.1, ENSCAFG00040002305.1, ENSCAFG00845028032.1), Canis lupus familiaris (dog) U4 spliceosomal RNA (ENSCAFG00040006428.1, ENSCAFG00845001091.1), Canis lupus familiaris (dog) U4 spliceosomal RNA (ENSCAFG00040007190.1, ENSCAFG00845010912.1), Canis lupus familiaris (dog) U4 spliceosomal RNA (ENSCAFG00040024160.1, ENSCAFG00845020794.1), Canis lupus familiaris (dog) U4 spliceosomal RNA (ENSCAFG00040024354.1, ENSCAFG00845030732.1), Canis lupus familiaris (dog) U4 spliceosomal RNA (ENSCAFG00845010241.1), Canis lupus familiaris (dog) U4 spliceosomal RNA (ENSCAFG00845013338.1), Canis lupus familiaris (dog) U4 spliceosomal RNA (ENSCAFG00845018348.1), Canis lupus familiaris (dog) U4 spliceosomal RNA (ENSCAFG00845028186.1), LOC119864049, LOC119864074, LOC119864807, LOC119864841, LOC119865261, LOC119865469, LOC119865472, LOC119865476, LOC119865492,
LOC119866009, LOC119866469, LOC119866471, LOC119866782, LOC119866784, LOC119866952, LOC119866954, LOC119866955, LOC119867240, LOC119867241, LOC119867666, LOC119867675, LOC119867677, LOC119867754, LOC119868623, LOC119868680, LOC119868684, LOC119868695, LOC119868696, LOC119868697, LOC119868701, LOC119869445, LOC119869449, LOC119869450, LOC119869640,
LOC119869641, LOC119869642, LOC119869661, LOC119869947, LOC119869948, LOC119870588, LOC119870591, LOC119871384, LOC119871695, LOC119871727, LOC119871734, LOC119871735, LOC119872045, LOC119872083, LOC119872439, LOC119872759, LOC119872764, LOC119873150, LOC119873454, LOC119873522, LOC119873529, LOC119873535, LOC119873806, LOC119874103, LOC119874365,
LOC119881738, PRPF3, PRPF31, PRPF8, SART3

Complexes and other annotated entities (46):
- familiaris (dog) lncRNA (ENSCAFG00000037884.3): involved in, IEA
- familiaris (dog) lncRNA (ENSCAFG00000045267.2): involved in, IEA
- familiaris (dog) lncRNA (ENSCAFG00000050852.1): involved in, IEA
- familiaris (dog) lncRNA (ENSCAFG00000050918.1): involved in, IEA
- familiaris (dog) lncRNA (ENSCAFG00000051070.1): involved in, IEA
- familiaris (dog) lncRNA (ENSCAFG00000052304.1, ENSCAFG00845017390.1): involved in, IEA
- familiaris (dog) lncRNA (ENSCAFG00000053840.1): involved in, IEA
- familiaris (dog) lncRNA (ENSCAFG00000054202.1): involved in, IEA
- familiaris (dog) lncRNA (ENSCAFG00000055290.1): involved in, IEA
- familiaris (dog) lncRNA (ENSCAFG00000056453.1): involved in, IEA
- familiaris (dog) lncRNA (ENSCAFG00000056650.1): involved in, IEA
- familiaris (dog) lncRNA (ENSCAFG00000057039.1): involved in, IEA
- familiaris (dog) lncRNA (ENSCAFG00000057430.1, ENSCAFG00845008787.1): involved in, IEA
- familiaris (dog) lncRNA (ENSCAFG00845006198.1): involved in, IEA
- familiaris (dog) lncRNA (ENSCAFG00845009307.1): involved in, IEA
- familiaris (dog) lncRNA (ENSCAFG00845013187.1): involved in, IEA
- familiaris (dog) lncRNA (ENSCAFG00845013782.1): involved in, IEA
- familiaris (dog) lncRNA (ENSCAFG00845013786.1): involved in, IEA
- familiaris (dog) lncRNA (ENSCAFG00845016355.1): involved in, IEA
- familiaris (dog) lncRNA (ENSCAFG00845016373.1): involved in, IEA
- familiaris (dog) lncRNA (ENSCAFG00845019871.1): involved in, IEA
- familiaris (dog) lncRNA (ENSCAFG00845022669.1): involved in, IEA
- familiaris (dog) lncRNA (ENSCAFG00845023397.1): involved in, IEA
- familiaris (dog) lncRNA (ENSCAFG00845028660.1): involved in, IEA
- familiaris (dog) U4 spliceosomal RNA (ENSCAFG00030002608.1): involved in, IEA
- familiaris (dog) U4 spliceosomal RNA (ENSCAFG00030004823.1): involved in, IEA
- familiaris (dog) U4 spliceosomal RNA (ENSCAFG00030007373.1): involved in, IEA
- familiaris (dog) U4 spliceosomal RNA (ENSCAFG00030008306.1): involved in, IEA
- familiaris (dog) U4 spliceosomal RNA (ENSCAFG00030012829.1): involved in, IEA
- familiaris (dog) U4 spliceosomal RNA (ENSCAFG00030013838.1): involved in, IEA
- familiaris (dog) U4 spliceosomal RNA (ENSCAFG00030015238.1): involved in, IEA
- familiaris (dog) U4 spliceosomal RNA (ENSCAFG00030015613.1): involved in, IEA
- familiaris (dog) U4 spliceosomal RNA (ENSCAFG00030016225.1): involved in, IEA
- familiaris (dog) U4 spliceosomal RNA (ENSCAFG00030021093.1): involved in, IEA
- familiaris (dog) U4 spliceosomal RNA (ENSCAFG00030022531.1): involved in, IEA
- familiaris (dog) U4 spliceosomal RNA (ENSCAFG00030024447.1, ENSCAFG00040017635.1): involved in, IEA
- familiaris (dog) U4 spliceosomal RNA (ENSCAFG00030024819.1): involved in, IEA
- familiaris (dog) U4 spliceosomal RNA (ENSCAFG00030024870.1): involved in, IEA
- familiaris (dog) U4 spliceosomal RNA (ENSCAFG00030025447.1): involved in, IEA
- familiaris (dog) U4 spliceosomal RNA (ENSCAFG00040001539.1): involved in, IEA
- familiaris (dog) U4 spliceosomal RNA (ENSCAFG00040003596.1): involved in, IEA
- familiaris (dog) U4 spliceosomal RNA (ENSCAFG00040006409.1): involved in, IEA
- familiaris (dog) U4 spliceosomal RNA (ENSCAFG00040012167.1): involved in, IEA
- familiaris (dog) U4 spliceosomal RNA (ENSCAFG00040013158.1): involved in, IEA
- familiaris (dog) U4 spliceosomal RNA (ENSCAFG00040016593.1): involved in, IEA
- familiaris (dog) U4 spliceosomal RNA (ENSCAFG00040017106.1): involved in, IEA

GO term: spliceosomal tri-snRNP complex assembly
The formation of a tri-snRNP complex containing U4 and U6 (or U4atac and U6atac) snRNAs and U5 snRNAs and associated proteins. This includes reannealing of U4 and U6 (or U4atac and U6atac) snRNAs released from previous rounds of splicing to reform the U4/U6 snRNP (or U4atac/U6atac snRNP) as well as the subsequent association of the U5 snRNP with the U4/U6 snRNP (or U4atac/U6atac snRNP) to form a tri-snRNP that is ready to reassemble into another spliceosome complex.
Identifier: GO:0000244
Synonyms: assembly of spliceosomal tri-snRNP; spliceosomal tri-snRNP assembly
Parent terms: is a spliceosomal snRNP assembly
